# SLC6A1

Organism: Homo sapiens
Source: miEAA, miRTarBase mature

microRNAs (10):
hsa-miR-7845-5p, hsa-miR-4745-3p, hsa-miR-4285, hsa-miR-4779, hsa-miR-665, hsa-miR-1538, hsa-miR-548e-5p, hsa-miR-211-3p, hsa-miR-151a-5p, hsa-miR-151b
